# PD182440

Organism: Homo sapiens
Source: Probes & Drugs

Targets (7):
- GRIN2C (glutamate ionotropic receptor NMDA type subunit 2C): biochemical pActivity 7.52
- GRIN3B (glutamate ionotropic receptor NMDA type subunit 3B): biochemical pActivity 7.52
- GRIN2B (glutamate ionotropic receptor NMDA type subunit 2B): biochemical pActivity 7.52
- GRIN2A (glutamate ionotropic receptor NMDA type subunit 2A): biochemical pActivity 7.52
- GRIN3A (glutamate ionotropic receptor NMDA type subunit 3A): biochemical pActivity 7.52
- GRIN1 (glutamate ionotropic receptor NMDA type subunit 1): biochemical pActivity 7.52
- GRIN2D (glutamate ionotropic receptor NMDA type subunit 2D): biochemical pActivity 7.52
